aspartic endopeptidase activity, intramembrane cleaving
Xenopus laevis, Gene Ontology annotations

Catalysis of the hydrolysis of nonterminal peptide bonds in a polypeptide chain, occurring within a membrane.

Identifier: GO:0042500
Parent terms: is a aspartic-type endopeptidase activity
Aspect: molecular function
Evidence codes: IEA electronic annotation; ISS sequence or structural similarity

Genes annotated directly (2):
- psen1.L (presenilin 1 L homeolog): enables, IEA; ISS
- psen2.S (presenilin 2 S homeolog): enables, IEA; ISS

Genes annotated directly: enables, IEA (8):
- sppl3.L (signal peptide peptidase like 3 L homeolog)
- sppl3.S (signal peptide peptidase like 3 S homeolog)
- hm13.L (histocompatibility (minor) 13 L homeolog)
- hm13.S (histocompatibility (minor) 13 S homeolog)
- sppl2a.L (signal peptide peptidase like 2A L homeolog)
- sppl2a.S (signal peptide peptidase like 2A S homeolog)
- psen2.L (presenilin 2 L homeolog)
- sppl2b.S (signal peptide peptidase like 2B S homeolog)
